# plasma membrane organization (GO:0007009)

Organism: Caenorhabditis elegans
Source: WormEnrichr library GO Biological Process GeneRIF
Set type: genes linked to the term through PubMed papers that mention both

Genes (50):
abl-1, aex-3, ani-2, arx-1, arx-2, ccm-3, cdc-42, clec-38, ctn-1, dhc-3, dma-1, dyb-1, dys-1, emr-1, fli-1, lem-2, let-60, lmn-1, lpin-1, lpr-1, lpr-3, madd-4, mks-5, mnr-1, mpk-1,
myrf-1, myrf-2, nlg-1, ost-1, par-2, par-6, pign-1, rab-3, rab-5, rabx-5, rack-1, sad-1, sax-7, sem-5, slo-1, sma-5, soap-1, strd-1, syg-1, tra-1, unc-2, vps-22, vps-25, vps-36, zyx-1
